# mRNA stabilization (GO:0048255)

Organism: Danio rerio
Source: FishEnrichr library GO Biological Process GeneRIF Predicted zscore
Set type: genes predicted for the term from their co-expression with genes already linked to it

Genes (84):
elavl1a hdac1 ddx39ab gdf3 msrb3 kremen1 eif4ebp3l nipblb polr1c etv4 nop10 dvl2 gpc4 fgf10b pes1 nog1 sox19a snai1a smo nppa atoh1a fgf3 id1 ube2ia fscn2b
metap2b vrtn lbr naa10 itga5 pcna bmp2b prps1a yap1 fbl col10a1a dtnba tbx16 ssrp1a ror2 gfi1aa hspb7 tor1 ybx1 s100s lrrc39 dbt fgf10a vox ddx27
uqcrb dkc1 sfrp1a atp2b1a sae1 sox3 prim1 dhfr bmper bmp2a gar1 apela slc43a1a snu13b tnnt2a wls ifitm5 kri1 actn2b leo1 stm rac1a ajuba selenoh pou5f3
rbm24a ccnd1 asb11 rock2a ezh2 mapk14a pcsk5a mych slc17a8
